Gene set: intracellularly cGMP-activated cation channel activity
Species: Homo sapiens
Database: Harmonizome dataset GO Molecular Function Annotations 2025
Link: http://amigo.geneontology.org/amigo/term/GO:0005223
Set type: molecular function
Association: gene-molecular function associations from curated gene annotations
Measurement: association by literature curation

Genes (7):
CNGA1 CNGA3 CNGB1 CNGA4 CNGB3 CNGA2 MINDY4
